microRNA set: histone H4 acetylation
Species: Homo sapiens
Database: miEAA, miRPathDB GO Biological process mature

microRNAs (9):
- hsa-miR-574-3p
- hsa-miR-9-5p
- hsa-miR-34c-3p
- hsa-miR-21-5p
- hsa-miR-193b-3p
- hsa-miR-3154
- hsa-miR-26a-5p
- hsa-miR-6825-5p
- hsa-miR-200c-3p
